Cyclin-dependent kinase 6 (CDK6)
Therapeutic Target Database, successful target

Gene: CDK6
Synonyms: Serine/threonine-protein kinase PLSTIRE; Serine/threonine protein kinase PLSTIRE; Cell division protein kinase 6; CDKN6
Class: Kinase
EC number: EC 2.7.11.22
Function: Phosphorylates pRB/RB1 and NPM1. Interacts with D-type G1 cyclins during interphase at G1 to form a pRB/RB1 kinase and controls the entrance into the cell cycle. Involved in initiation and maintenance of cell cycle exit during cell differentiation; prevents cell proliferation and regulates negatively cell differentiation, but is required for the proliferation of specific cell types (e. g. erythroid and hematopoietic cells). Essential for cell proliferation within the dentate gyrus of the hippocampus and the subventricular zone of the lateral ventricles. Required during thymocyte development. Promotes the production of newborn neurons, probably by modulating G1 length. Promotes, at least in astrocytes, changes in patterns of gene expression, changes in the actin cytoskeleton including loss of stress fibers, and enhanced motility during cell differentiation. Prevents myeloid differentiation by interfering with RUNX1 and reducing its transcription transactivation activity, but promotes proliferation of normal myeloid progenitors. Delays senescence. Promotes the proliferation of beta-cells in pancreatic islets of Langerhans. May play a role in the centrosome organization during the cell cycle phases. Serine/threonine-protein kinase involved in the control of the cell cycle and differentiation; promotes G1/S transition.

Drugs by highest clinical status
Approved: Palbociclib (modulator); Ribociclib Succinate (modulator); LY2835219 (modulator); Trilaciclib (inhibitor); Apremilast (inhibitor)
Phase 3: LEE011 (modulator)
Phase 2: G1T38 (inhibitor)
Phase 1/2: GLR2007; FCN-437; NUV-422
Phase 1: G1T28-1 (modulator); RGT-419B; FN-1501
Patented: PMID25726713-Compound-49 (inhibitor); PMID25726713-Compound-51 (inhibitor); Isoquinoline 1,3-dione derivative 1 (inhibitor); PMID25726713-Compound-48 (inhibitor); PMID25726713-Compound-47 (inhibitor); PMID25726713-Compound-50 (inhibitor); Oxazolyl methylthiothiazole derivative 1 (inhibitor)
Preclinical: INOC-005 (inhibitor)
Terminated: CYC-103 (inhibitor); PD-0183812 (inhibitor)
Investigative: Fascaplysin (inhibitor); Deschloroflavopiridol (inhibitor); RGB-286147 (inhibitor); Chrysin (inhibitor); 3,7,3',4'-TETRAHYDROXYFLAVONE (inhibitor); APIGENIN (inhibitor); 3,4-di-(4-methoxyphenyl)-1H-pyrrole-2,5-dione (inhibitor); 3,4-diphenyl-1H-pyrrole-2,5-dione (inhibitor); 3-(4-methoxyphenyl)-4-phenyl-1H-pyrrole-2,5-dione (inhibitor)
